Organism: Homo sapiens
Source: ChEA3 tissue library, lung
Content: genes co-expressed with the factor in samples of this tissue

Co-expressed genes (300):
ZNF826P, ZNF431, ZNF43, LHFPL5, ZNF681, CLEC2A, CTD-2554C21.2, GSTM1, ZNF626, ZNF264, CYP4F8, ZNF506, PADI3, MPV17L, HMGCS2, ZNF714, ZNF788P, ZNF726, ZNF793, ZNF445, CTD-2245F17.3, ZNF844, ZNF253, GRAMD4P3, RP11-749H20.3,
CATSPER2, ZNF737, ZNF708, DBT, LRRD1, ASPA, ZNF91, ZNF347, MDM2, ZNF562, PCDHGA8, SLC35A3, ZNF736, ZNF493, ZNF665, SERPINA10, ZNF675, ZNF813, HINFP, EFCAB6, RP11-226E21.4, RP1-81D8.4, ZNF677, MMS22L, FAM227A,
SLC35E3, PUS7L, RP11-15J10.8, AL354822.1, ZNF814, XIAP, ZNF429, SPTLC3, ACBD7, CA5A, ZNF674, ZNF611, ZFP14, ZNF585B, ZNF426, TTC6, CCDC144BP, SCN11A, IYD, C2orf81, VWC2, ZNF8, HCAR1, INTU, FBXO15,
SLC13A5, EVX1, RPS6KA5, CYB5R5, FCRL2, AGO3, GK5, ZNF785, MTO1, ZNF528, PDE6A, DISP2, TBCK, SPATA6L, RP11-307A17.2, ZNF440, COL28A1, ALDH1L1, LRRC57, STK3, SLC25A30, ADAM32, ZNF519, FAM221A, HELB,
DISC1, LPO, ACOT11, OPRD1, RGMA, SLC25A16, CCDC122, ZNF283, LRCH3, PCDHA10, ZNF765, TBC1D32, FGGY, TCF23, DDI2, ODF2L, BCLAF3, SHPRH, ZNF568, SCART1, NAALADL2, CYP46A1, RP11-646I6.3, KCNB1, ZNF713,
AC110926.4, LPP, ZNF154, PUS10, CCDC125, MAB21L3, COX18, NOPCHAP1, KIR3DX1, OPHN1, GPALPP1, KIAA2012, REV3L, SZT2, ZNF280D, KRABD5, FRK, RP11-47I22.4, ATP10B, DELEC1, NANOG, RASEF, CATSPERG, FBXL20, LARGE1,
NUBPL, ZNF320, CIMIP5, SACK1F, ZNF208, ZNF716, SRD5A1, ZNF549, RP11-484L7.2, ZNF124, ABAT, LRIG2, RASGRP3, RP11-9J18.1, ZNF480, FER1L5, PLEKHA5, GYG2P1, MIPOL1, PLEKHD1, EPB41L4A, ZSCAN30, NBPF9, NCMAP, AC008072.1,
ZNF667, NOS1, CCDC30, CCDC171, KIAA1328, EYS, FSIP2, CYSLTR1, NOS2P3, ZNF471, ZNF383, CCDC169, NIBAN3, CFAP69, KCNG4, CSPG4P12, ZNF680, ZNF28, SFXN2, RPAP2, MBD5, INPP5B, ZNF529, FAM228B, ZNF766,
ACSM2A, ABCC9, RNFT2, COL9A1, AKAP6, SFT2D2, TIGD1, REL, ACSM2B, DYNAP, PGM5P2, UNC13C, CLN5, USF3, MTRFR, AVL9, CNKSR3, ZNF93, C4BPB, CACNB4, ZNF345, RNF115, FBXO24, ALPK1, THUMPD1,
RALGAPA1, ZNF117, ZNF382, FAM47E, AC073333.1, APOL4, ASB3, SPRYD4, MYLK3, CREG2, FAM241A, ZNF587, TCAF2, CCDC144A, LRRTM4, FER, ATP9B, RP11-536C10.3, PPIP5K2, PKD1L2, ZC3H11D, CYP3A5, MCF2L2, ZBTB37, AC005154.7,
B4GALNT2, ARID1B, PDE12, MSANTD1, ALG10B, TMEM212, DDHD1, PCDHA4, ZFP82, CYP27C1, RP3-431C21.1, ERVW-1, ZNF670-ZNF695, RP5-1000K24.2, FRYL, TAF8, TMEM106B, KPNA5, VPS13B, ZNF37BP, WTIP, PACRGL, KCNV1, FAM74A4, PEX26,
TSHZ2, RP11-74M13.4, BSND, AP002962.1, ADAMTSL3, WDPCP, THAP6, TPH2, FGFR3, GTF2IP7, ZBTB8B, SLC60A1, SULT1B1, CCDC90B, SPINK9, ZNF773, LYRM4, ACSM3, AC022819.1, CCSER1, PPP5D1P, ASTN2, RPL18AP14, TMC2, EFCAB3

Transcription factor: ZNF486 (zinc finger protein 486)
